ZMAT1 (zinc finger matrin-type 1)
Homo sapiens, ChEA3, ARCHS4 co-expression library

Content: the 300 genes whose expression follows the factor's most closely across public RNA-seq samples

Co-expressed genes (300):
ANKRD36B, FAM227A, LRRC59, FAM228B, WDR17, LUC7L3, EIF5A, BAZ2B, MAB21L3, ASH1L, PHC3, ANKRD36, INTU, EIF4G1, LDHBP3, ADAMTSL3, ZNF471, STIP1, FAM221A, CCT7, CCDC88A, PHB1, CCDC144A, NPAS3, PNISR,
GTF3AP1, ZNF37BP, NKTR, ADRM1, AHCY, PKM, SND1, ARGLU1, SS18L2P2, UNC80, DISP2, FZD3, PDIA6, TTC3, SEC61A1, RPN1, PES1, ZNF558, ZFP14, SNRPB, AKAP9, FSIP2, AGO3, SCD5, CCT3,
LMNB2, RPAP2, NME2, CEP290, CCDC30, ANKS1B, SPINK9, RAB1B, GTF2IRD2, SZRD1, ZBTB20, PRMT1, PHIP, HNRNPF, ZNF605, CCT5, P4HB, MIPOL1, SLC39A7, ZNF280D, GTF2IRD2B, ICA1L, NACC1, GANAB, ASPA,
VDAC1, ZSCAN30, WDR1, SLC15A2, HDGF, GTF2IP1, PGAM1, EML6, SIDT1, ATAD3A, PGM5P2, TRAF7, PFN1, ZSCAN18, ZNF793, NTRK3, PDIA4, FRK, MAGI2, KIAA1328, LMAN2, ARID4A, RCC1, GRAMD4P3, PPP1R14B,
ZNF891, CCDC144CP, ODF2L, ZNF713, RAD23B, PA2G4, VARS1, HNRNPAB, ABCA9, ASB3, SLC1A5, CCDC122, ALYREF, PSMD3, ZNF774, ZDHHC5, RNFT2, TMEM67, SURF4, KIAA0408, ATP1B2, PPIB, SENP7, FUT9, CFL1,
CFAP69, EFHC1, PHB2, ICMT, HDLBP, HSPD1, TMED9, FBXO15, PYCR1, DTNA, EPB41L4A, MCF2L2, SCRG1, ASTN2, NOC2L, USP5, EFCAB6, NAIP, ZDHHC14, ACSL6, C1QBP, MDH2, SLC39A1, SERBP1, SNTG1,
CHD9, RILPL1, RAN, EIF3B, ANKRD12, N4BP2L2, ZDHHC15, SDF4, INCENP, NCAM1, BPTF, TMEM212, ZNF785, U2AF2, FOXG1, PLCB3, IPO4, ALDOA, SLC1A3, TRMT9B, GCN1, GATAD1, SLFN12L, KIR3DX1, TPM4,
TRIM73, AKT1S1, POGZ, NIBAN2, PACRGL, OLA1P3, GALR1, BSG, MSI2, MRPL12, CLUH, ZNF519, IRAK1, VCP, CARM1, ANKRD26, RNPC3, CCT6A, DDOST, DELEC1, MPV17L, KCNB1, SYT16, LGI1, DDX21,
SLC27A1, PRPF19, ADCY2, RYR3, SFXN5, SLC4A1AP, PRELID1, GARS1, SHMT2, PCDHA4, PDIA3, FAM181B, MTHFD2, CEP126, HTN1, PPP1R9A, TRIM28, EIF6, RBM5, IPO7, EIF4H, ZNF382, LINC02210, ARID1B, TTLL12,
ZBTB8B, ACTN4, PRDX6, ZNF674, MBD5, NOVA1, RUFY2, RUFY3, HYOU1, SSRP1, TUBGCP4, PSMD2, KIFC1, MRPL37, TSLIG3B, RPL8, RBM25, NIM1K, TARS1, POU3F3, CCDC90B, YKT6, HERC2P9, HSPA9, TBC1D32,
TAX1BP3, ARF1, ACTN1, MYT1L, SFT2D2, ZNF431, CSAD, G3BP1, WDR5, ATP9B, KDELR2, PSME3, CALU, FKBP1A, CASP8, TNRC6B, IFT38, CFAP221, PRDX1, TCEAL2, YBX1, AHSA2P, SLC9A4, TSLIG3C, CSMD3,
SLC4A2, RHOC, FRRS1L, SLC4A8, ACLY, SAE1, TPD52L2, MYO1C, EPPIN, LUC7L, STK33, XRCC6, SPATA6L, CCNB3P1, MPPED2, CCDC171, POU5F2, GPR137C, TCTN1, CROCCP3, NXNL2, TUBB6, NPHP3, GSTM2, PEAK1
